ZNF512 (zinc finger protein 512)
Homo sapiens, ChEA3 tissue library, osteoblast

Content: genes co-expressed with the factor in samples of this tissue

Co-expressed genes (300):
ZBTB26, TIA1, TBC1D22B, RHPN1, PFN2, CAND2, MED12, SLC7A4, KSR1, ZBED3, CLCNKB, DGKD, CRIP3, AMZ2P1, PPM1E, UNC5CL, NMNAT3, PHC1, ZMYM3, HDAC6, HEATR6, VPS52, PYGO2, NIT1, MPP7,
IGSF3, SETDB1, GULP1, ELL3, DXO, SEMA4G, NR2C1, ZNF362, KCND1, TCF7L2, VHL, RP11-213G2.3, ZNF853, CCNI, SALL2, CLYBL, WDR48, NUB1, RBL2, OR7E14P, SOWAHD, NSUN7, MTARC2, WDR6, DDX17,
ENTPD8, TRO, RIMS3, MTERF2, TMEM125, SF1, CPSF7, ARGLU1, ANKRD13C-DT, MATN3, NBEAL2, PCSK4, ZRANB2, NICN1, PRDM11, FNBP1L, PCMTD2, TNFSF15, POLG2, RXRB, AFF3, METAP1D, METTL17, UBXN4, SLC25A35,
SEPTIN4, USP21, PIK3C2B, ABCA3, CNOT11, HP1BP3, PNISR, ITGB4, RTN3, ZBTB46, ADAM8, SGK2, ADD1, LTA4H, C2CD5, TUBB2B, EFNA1, BBS10, TIAL1, SPPL3, RGS11, DGKA, PPM1M, KRT80, PSMD5,
AFAP1L2, CTB-134H23.2, POGZ, MMS19, PCID2, SLC29A2, DCAF8, BCAM, BTC, ATAT1, GTF2I, KLF2, WDR59, RAB11FIP1, SOWAHB, LANCL1, AJUBA, SUGT1P1, HSD17B8, RAB9B, ALOX5AP, TTC17, LAMA5, NSMF, LTBP4,
PRSS35, PAN2, VWA5B2, AP2B1, SPAG8, NEK3, TRIM62, FHDC1, RP11-548K23.11, TFEB, FHL1, MED20, TMEM82, LRSAM1, EIF4A2, ATXN2L, C20orf96, SIRT3, NCBP3, SLC44A2, CACNG4, SYNRG, STAU1, METTL24, GART,
USP28, LRRC56, C11orf71, RGL2, TRMT13, SIX1, ZNF204P, RP4-635E18.9, CARNS1, ZCCHC18, COL4A6, COG4, AP000619.5, ZSCAN26, PCDHB15, INS-IGF2, CCDC120, DDX5, SEC14L1, APBB3, SRSF6, GATAD2B, RP11-561B11.2, ZBED5, KRT87P,
DDX39B, GOLGA8K, RP11-795F19.5, H3P16, TSTD2, KLHL4, KLHDC7B, ZNF248, OMD, RPL4, CELSR2, EIF2D, ANAPC5, ANAPC7, DELE1, MTNAP1, SPSB1, MTFR1L, ISYNA1, KCNT2, SMARCA1, RPRD1B, TGM1, ACRBP, OVGP1,
SNX5P1, IPO9, BAG2, ZNF10, ABCC6P2, MASP2, EIF3L, KAT2A, CCDC121, PDCD6IPP1, ARAF, ZBTB48, PRKCQ, RPS3AP25, PROSER2, USP30, TRIM68, EXD2, GPR37, STAG3L1, TMEM102, C14orf93, ZNF630, USP4, SMARCA5,
SEPTIN2, ZNF740, HMG20A, VEZF1, ZNF852, POMGNT2, PHF12, IGDCC4, ZDHHC14, CFAP57, WDTC1, OSBPL7, PTCD3, LARGE2, ZNF174, USP11, COL11A2, RBM5, ABI2, GSTA4, TEX21P, NDUFA3P1, COG2, TRAPPC9, ZC4H2,
SGSM2, TSC2, ARHGAP29, CASP12, ZNF182, PRRC2B, ZDHHC3, PALM, CASKIN2, INTS9, LARS1, MRPS31P4, INPP5J, TTC14, WDR75, PLAG1, FBXL7, GRIK5, COQ8B, PML, COL4A5, ZNF185, TTC31, MOV10, TAB1,
TSSK4, FAM90A1, MBTPS1, DDR1, TRAF1, PDE6B, LTB4R2, ZKSCAN8P1, CCDC3, IL3RA, AC007325.2, MTMR1, AAAS, CREBZF, SYT8, OLFML2A, RFX5, LAMP3, TMCO6, PATZ1, COLQ, DCLRE1A, MCCC2, NALCN, CC2D1A
